NONHSAG030778
Homo sapiens, miEAA, NPInter mature

microRNAs (10):
hsa-miR-143-3p hsa-miR-21-3p hsa-miR-338-3p hsa-miR-378a-5p hsa-miR-378b hsa-miR-378c hsa-miR-4770 hsa-miR-542-3p hsa-miR-590-3p hsa-miR-6088
